Set: GOBP_POLY_A_PLUS_MRNA_EXPORT_FROM_NUCLEUS
Species: Homo sapiens
Database: MSigDB 2026.2.Hs, GO biological process
Description: poly(A)+ mRNA export from nucleus
Exact source: GO:0016973

Members (27):
- DDX19A (DEAD-box helicase 19A)
- DDX19B (DEAD-box helicase 19B)
- DDX25 (DEAD-box helicase 25)
- ENY2 (ENY2 transcription and export complex 2 subunit)
- GLE1 (GLE1 RNA export mediator)
- IWS1 (interacts with SUPT6H, CTD assembly factor 1)
- MCM3AP (minichromosome maintenance complex component 3 associated protein)
- NUP133 (nucleoporin 133)
- NUP160 (nucleoporin 160)
- NUP93 (nucleoporin 93)
- NXF1 (nuclear RNA export factor 1)
- NXF2 (nuclear RNA export factor 2)
- NXF2B (nuclear RNA export factor 2B)
- NXF3 (nuclear RNA export factor 3)
- NXF5 (nuclear RNA export factor 5)
- NXT1 (nuclear transport factor 2 like export factor 1)
- NXT2 (nuclear transport factor 2 like export factor 2)
- PABPN1 (poly(A) binding protein nuclear 1)
- PCID2 (PCI domain containing 2)
- POLDIP3 (DNA polymerase delta interacting protein 3)
- RAN (RAN, member RAS oncogene family)
- SARNP (SAP domain containing ribonucleoprotein)
- THOC2 (THO complex subunit 2)
- ZC3H11A (zinc finger CCCH-type containing 11A)
- ZC3H11B (zinc finger CCCH-type containing 11B)
- ZC3H11C (zinc finger CCCH-type containing 11C)
- ZC3H11D (zinc finger CCCH-type containing 11D)
